Organism: Homo sapiens
Source: Harmonizome dataset Pathway Commons Protein-Protein Interactions
Set type: interacting protein
Association: protein-protein associations from low-throughput or high-throughput protein-protein interaction data
Measurement: association by data aggregation

Genes (151):
IGF2BP3 HAUS6 EBNA1BP2 LMO7 CCT3 MAIP1 UTP6 SUGT1 SMC4 AIFM1 NOP2 UTP14A DNAJB11 GEMIN4 H1-10 DNAJA2 MKI67 RCOR2 MCCC2 RCN1 POP1 NUP93 SF3A1 PML CCT4
SYNE2 BDH1 WDR36 WDR33 CEBPZ SMC3 SF3B2 DDX17 CALU RUVBL2 YBX3 XRCC6 AGPS H3C2 SEC16A MLF2 UBR5 MYCBP2 DNAJA1 MDN1 NUP133 XRCC5 HNRNPU SMN2 OBI1
NDUFA10 AKT1 PDCD11 AKAP8 PHIP SMC1A ATP2A3 GCN1 ACIN1 UBC YLPM1 CPT1A EIF4A1 UTP4 NUP98 DDX27 BAZ1B RUVBL1 IMMT KDM1A POLR2A GCFC2 WRNIP1 FLNA PPAN
THRAP3 DICER1 HUWE1 RBM22 WDR74 POLR2B RIF1 NOP56 TTC27 STAG1 TFIP11 AKAP8L NPM1 ATG2B SRRM2 DDX20 RBBP7 UTP18 RB1 HDAC11 CENPA DNAJA3 DKC1 TTF2 DNAJB6
MSH6 HEATR1 XAB2 RBBP4 PAXBP1 PPP6R3 BAG2 ETV5 IKZF1 PRKDC YWHAZ ATAD2 PASK SNW1 RCN2 NUP153 ZFR RBM34 WDR18 HSD17B12 NUP85 RBM28 DNTTIP2 RBM12B-AS1 SON
SLC25A42 DSP ZMYM2 ADNP CAD RRP12 PES1 RPA1 DNAJB2 ZNF326 ERLIN2 HHIP RBM14 BCLAF1 IK RUNX1 PRPF6 PNN CLPB STT3A DDX5 PPP6R1 H4C6 GEMIN2 YBX2
DDX3X

Gene list: HJURP
Holliday junction recognition protein.  (NCBI Entrez Gene Database, 55355)
Link: http://www.ncbi.nlm.nih.gov/gene/55355
